microRNA set: Rgs8
Species: Mus musculus
Database: miEAA, miRTarBase mature

microRNAs (15):
mmu-miR-1187 mmu-miR-1198-5p mmu-miR-150-5p mmu-miR-297a-5p mmu-miR-297b-5p mmu-miR-297c-5p mmu-miR-30e-5p mmu-miR-425-5p mmu-miR-466a-5p mmu-miR-466e-5p mmu-miR-466p-5p mmu-miR-511-3p mmu-miR-541-5p mmu-miR-7b-5p mmu-miR-878-5p
